Organism: Homo sapiens
Source: Biocyc, Enrichment Map gene sets

Genes (3):
G6PD, PGD, PGLS

Pathway: pentose phosphate pathway (oxidative branch)
Identifier: OXIDATIVEPENT-PWY
